# Weill-Marchesani syndrome 3

Organism: Homo sapiens
Source: Rat Genome Database disease ontology annotations
Evidence codes: IAGP association of genotype and phenotype

A Weill-Marchesani syndrome that has material basis in homozygous mutation in the LTBP2 gene on chromosome 14q24.

Genes annotated directly (1):
- LTBP2 (latent transforming growth factor beta binding protein 2): IAGP from OMIM; IAGP from ClinVar PMID:17576681; IAGP PMID:22539340; 2 more

Identifier: DOID:0061275
Synonyms: WMS3
Parent terms: is a Weill-Marchesani syndrome; is a autosomal recessive disease; is a Congenital Limb Deformities
